SUPT3H
Homo sapiens, Harmonizome dataset MSigDB Cancer Gene Co-expression Modules

suppressor of Ty 3 homolog (S. cerevisiae).  (NCBI Entrez Gene Database, 8464)

Link: http://www.broadinstitute.org/gsea/msigdb/cards/MORF_SUPT3H
Set type: co-expressed gene
Association: gene-gene associations by co-expression of genes across collections of microarray samples
Measurement: gene expression by microarray or RNA-seq

Genes (331):
HOXC11, FOSL1, ITGA2, DMPK, HTR2C, BRWD1, AKAP3, PLEKHB1, NOL4, GPR15, P2RY10, RYR3, COX6A2, ERC1, SPRR2C, MON2, NOVA1, IL7, PHLDB1, OPCML, ADAMTSL3, DDI2, C6, LGI1, ITGBL1,
AQP7, FAS, CHRNB4, CFH, ARL3, R3HCC1L, FLJ16124, CA3, CADM4, ZNF202, SULT4A1, CTRL, ST8SIA1, TFDP2, TLL1, PRKCA, EXOC4, H3C6, CDR1, TRIO, SOX11, PTPRR, PDPN, KPNA1, ZBTB40,
CMKLR2, COLGALT2, NEDD4L, PART1, PGM3, NPAS2, CDH8, GRIK1, EYA1, SLC6A2, ZNF134, PPP2R5B, GUCY2C, RREB1, NR3C2, ZBTB14, PCM1, GLRA3, ADGRL2, OR2B6, CDC73, DGCR5, SPA17, RB1CC1, ZNF33B,
CALN1, PLA2R1, TNK1, FRY, CAMTA1, ELAVL2, HNF1A, DBT, KRT2, PDE4D, REPS2, CAMK4, IL13RA1, TENM4, ERCC4, KCNA5, SUPT3H, KNG1, ADAM20, POLR1HASP, FGF2, BRCA1, IFNA8, IGKV7-3, SCN7A,
DKFZP434C153, ATF6B, BARX2, AMMECR1, LILRA4, POU6F2, IL16, MEOX2, BRINP3, STAC, RBMXL1, MC5R, VSTM4, DAZL, MUC8, MSL3, MASP2, PCDHGB7, NPFF, RUFY3, HEPH, CYP2E1, TACC2, POU6F1, AOC4P,
IL4, COL14A1, S100A5, CBLN1, DDX52, STAG1, SGCD, IL11RA, MYH2, ATF2, SLC14A2, LDB3, SLC22A6, PHOX2B, CACNB1, IFNA2, IFNA10, RNF24, HSD3B2, PDCD1, OTC, B4GALT6, GHRHR, DRC3, ISL1,
RORB, CYP2D6, SLC46A3, PCDHB17P, FLRT2, CCN6, SIX6, HOXB7, SLC17A1, HTR1E, SFRP4, PLPPR4, GNG4, GABRA1, NTNG2, ATP8B1, CPEB3, HSPA1L, SERPINA4, SLC17A3, C1orf216, TTTY1, SLC4A8, TANC2, FAM153B,
ABO, NEB, FBXL4, THPO, RAD51D, MLLT10, LECT2, PPP1R12B, CRHR1, CTSB, TTN, TMEM26, GPR19, GABRB2, FGA, PAXIP1, MAP2K7, WBP4, ANXA10, POLR2K, ABCB1, RYR1, GCA, NFAT5, HCRTR2,
FAM110B, PAX7, RBBP7, CDH4, PTPN20, JADE3, TSSK2, ATP2B2, MAGI1, EPHB2, MAP3K1, PAX6, RPS6KA5, IFNA1, CACNA2D1, ARFGEF2, TBXT, GYS2, SLC15A1, RXRG, IPO9, ZNF266, COL8A1, TPD52L1, CYP2C19,
CPB2, ITIH3, LRP4, VIP, ROR2, ATP4B, OCM, EDIL3, SRPK3, MYT1, GLE1, F2RL1, ATXN3, APOBEC1, SIM2, DMD, ADAM22, BRD4, PTPRB, FSHR, ABCC8, OR7A5, KRT33A, ZSCAN26, SYT5,
OR10H3, SLC26A4, PHF10, POLR3F, RUNX2, NR1I2, BCL2L11, DNAJC22, USP46, ABCB10, LILRA1, GUCY2F, SLC33A1, PVR, BIRC5, GPR18, DNAJC16, DRD1, IFNA14, SMYD3, IFNW1, GJB5, ECM2, MAGEA9, BMP10,
RGS7, MAGEA8, CEP162, SOAT2, ZNF141, SEMA6A, FGF18, KRT34, KDR, MDM2, CYP11A1, STARD5, ULK2, MPP3, MPZL1, TBX19, MAP2, MSH3, LORICRIN, SLC4A4, TRIM24, ENTPD3, PDE6A, PSD, KLRC4,
GCM1, CLCN3, TNIK, TSHB, CCL16, ZNF132, CD8A, TSPAN2, SPAG11B, COQ7, SPATA2, IL5, PSG1, F2RL3, MINDY2, SOCS6, NOS2, ZNF157, CDKL5, GPR171, COL19A1, FUT1, UBE4B, PPM1E, FZD5,
FNTB, PKP1, NHEJ1, JRKL, CCR3, CXCL5
